Organism: Homo sapiens
Source: Probes & Drugs

Targets (8):
- RXFP1 (relaxin family peptide receptor 1): biochemical pActivity 4.8
- KDM4E (lysine demethylase 4E): biochemical pActivity 4.45
- GAA (alpha glucosidase): biochemical pActivity 6.2
- CASP1 (caspase 1): biochemical pActivity 4.6
- IMPA1 (inositol monophosphatase 1): biochemical pActivity 4.72
- CASP7 (caspase 7): biochemical pActivity 4.6
- NPSR1 (neuropeptide S receptor 1): biochemical pActivity 5.0
- HSD17B10 (hydroxysteroid 17-beta dehydrogenase 10): biochemical pActivity 4.5

Compound: PD231275
